Organism: Aspergillus nidulans FGSC A4
Source: Gene Ontology annotations
Aspect: molecular function
Evidence codes: IEA electronic annotation

Genes annotated directly (1):
- efm7 (S-adenosylmethionine-dependent methyltransferase efm7): enables, IEA

GO term: N-terminal protein N-methyltransferase activity
Catalysis of the transfer of a methyl group from S-adenosyl-L-methionine (AdoMet) to the alpha-amino group of the N-terminal amino or imino acid residue of a protein substrate. For example, yeast Tae1p and mammalian family member METTL11A preferentially modify the N-terminal residue of substrates with the N-terminal sequence X-Pro-Lys, where X can be Pro, Ala, or Ser.
Identifier: GO:0071885
Parent terms: is a protein methyltransferase activity; is a S-adenosylmethionine-dependent methyltransferase activity
